Organism: Homo sapiens
Source: Enrichr library Rare Diseases AutoRIF Gene Lists
Set type: genes associated with a disease
Resource: https://amp.pharm.mssm.edu/geneshot/

Genes (134):
- ABR (ABR activator of RhoGEF and GTPase)
- ACE (angiotensin I converting enzyme)
- ACVRL1 (activin A receptor like type 1)
- ALK (ALK receptor tyrosine kinase)
- ANG (angiogenin)
- ATIC (5-aminoimidazole-4-carboxamide ribonucleotide formyltransferase/IMP cyclohydrolase)
- BAD (BCL2 associated agonist of cell death)
- BAX (BCL2 associated X, apoptosis regulator)
- BCL2 (BCL2 apoptosis regulator)
- BCL2L1 (BCL2 like 1)
- BCL6 (BCL6 transcription repressor)
- BCR (BCR activator of RhoGEF and GTPase)
- BID (BH3 interacting domain death agonist)
- BIRC5 (baculoviral IAP repeat containing 5)
- BRAF (B-Raf proto-oncogene, serine/threonine kinase)
- CASP3 (caspase 3)
- CAST (calpastatin)
- CBL (Cbl proto-oncogene)
- CCL17 (C-C motif chemokine ligand 17)
- CCL5 (C-C motif chemokine ligand 5)
- CCNB1 (cyclin B1)
- CCND1 (cyclin D1)
- CCR3 (C-C motif chemokine receptor 3)
- CCR4 (C-C motif chemokine receptor 4)
- CD163 (CD163 molecule)
- CD19 (CD19 molecule)
- CD1A (CD1a molecule)
- CD2 (CD2 molecule)
- CD207 (CD207 molecule)
- CD27 (CD27 molecule)
- CD33 (CD33 molecule)
- CD34 (CD34 molecule)
- CD36 (CD36 molecule (CD36 blood group))
- CD4 (CD4 molecule)
- CD40 (CD40 molecule)
- CD44 (CD44 molecule (IN blood group))
- CD5 (CD5 molecule)
- CD68 (CD68 molecule)
- CD7 (CD7 molecule)
- CD79A (CD79a molecule)
- CD79B (CD79b molecule)
- CDKN1A (cyclin dependent kinase inhibitor 1A)
- CIC (capicua transcriptional repressor)
- CKAP4 (cytoskeleton associated protein 4)
- CLU (clusterin)
- COIL (coilin)
- COL4A1 (collagen type IV alpha 1 chain)
- CTAGE1 (cutaneous T cell lymphoma-associated antigen 1)
- CXCL13 (C-X-C motif chemokine ligand 13)
- CXCL9 (C-X-C motif chemokine ligand 9)
- CXCR3 (C-X-C motif chemokine receptor 3)
- DICER1 (dicer 1, ribonuclease III)
- DROSHA (drosha ribonuclease III)
- DUSP22 (dual specificity phosphatase 22)
- EGF (epidermal growth factor)
- EGFR (epidermal growth factor receptor)
- FADD (Fas associated via death domain)
- FAS (Fas cell surface death receptor)
- FASLG (Fas ligand)
- FGFR1 (fibroblast growth factor receptor 1)
- FIP1L1 (factor interacting with PAPOLA and CPSF1)
- FOS (Fos proto-oncogene, AP-1 transcription factor subunit)
- FOXP3 (forkhead box P3)
- GAL (galanin and GMAP prepropeptide)
- GAN (gigaxonin)
- GZMB (granzyme B)
- HP (haptoglobin)
- ICOS (inducible T cell costimulator)
- ID2 (inhibitor of DNA binding 2)
- IDE (insulin degrading enzyme)
- IDO1 (indoleamine 2,3-dioxygenase 1)
- IL2 (interleukin 2)
- IL7 (interleukin 7)
- IRF4 (interferon regulatory factor 4)
- ITCH (itchy E3 ubiquitin protein ligase)
- JAG1 (jagged canonical Notch ligand 1)
- JUNB (JunB proto-oncogene, AP-1 transcription factor subunit)
- JUND (JunD proto-oncogene, AP-1 transcription factor subunit)
- KIR3DL2 (killer cell immunoglobulin like receptor, three Ig domains and long cytoplasmic tail 2)
- KIT (KIT proto-oncogene, receptor tyrosine kinase)
- KL (klotho)
- KY (kyphoscoliosis peptidase)
- LAT (linker for activation of T cells)
- LCT (lactase)
- LGALS3 (galectin 3)
- LPP (LIM domain containing preferred translocation partner in lipoma)
- MCM7 (minichromosome maintenance complex component 7)
- MKI67 (marker of proliferation Ki-67)
- MSN (moesin)
- MT4 (metallothionein 4)
- MTOR (mechanistic target of rapamycin kinase)
- MUM1
- MYC (MYC proto-oncogene, bHLH transcription factor)
- NCAM1 (neural cell adhesion molecule 1)
- NFATC1 (nuclear factor of activated T cells 1)
- NGF (nerve growth factor)
- NMS (neuromedin S)
- NODAL (nodal growth differentiation factor)
- NOTCH1 (notch receptor 1)
- NPM1 (nucleophosmin 1)
- PALM (paralemmin)
- PAX5 (paired box 5)
- PCNA (proliferating cell nuclear antigen)
- PDCD1 (programmed cell death 1)
- PDGFRA (platelet derived growth factor receptor alpha)
- PDGFRB (platelet derived growth factor receptor beta)
- PNP (purine nucleoside phosphorylase)
- PTEN (phosphatase and tensin homolog)
- PTPRC (protein tyrosine phosphatase receptor type C)
- RAN (RAN, member RAS oncogene family)
- RHO (rhodopsin)
- RPL22 (ribosomal protein L22)
- SATB1 (SATB homeobox 1)
- SDC1 (syndecan 1)
- SERPINB9 (serpin family B member 9)
- SPR (sepiapterin reductase)
- STAT1 (signal transducer and activator of transcription 1)
- STAT3 (signal transducer and activator of transcription 3)
- STH (saitohin)
- TFG (trafficking from ER to golgi regulator)
- TGFB1 (transforming growth factor beta 1)
- TIA1 (TIA1 cytotoxic granule associated RNA binding protein)
- TNF (tumor necrosis factor)
- TNFRSF4 (TNF receptor superfamily member 4)
- TNFSF8 (TNF superfamily member 8)
- TNN (tenascin N)
- TOX (thymocyte selection associated high mobility group box)
- TP53 (tumor protein p53)
- TP63 (tumor protein p63)
- TPM3 (tropomyosin 3)
- TRAF1 (TNF receptor associated factor 1)
- TRPM2 (transient receptor potential cation channel subfamily M member 2)
- TYK2 (tyrosine kinase 2)
- UCHL1 (ubiquitin C-terminal hydrolase L1)

Set: Lymphomatoid papulosis
